Organism: Candida albicans SC5314
Source: Gene Ontology annotations
Aspect: molecular function
Evidence codes: IBA biological aspect of ancestor

Genes annotated directly (2):
- LYS1: enables, IBA
- LYS9: enables, IBA

GO term: saccharopine dehydrogenase activity
Catalysis of the cleavage of N6-(L-1,3-dicarboxypropyl)-L-lysine to release an amino acid (lysine or glutamate), with the concomitant reduction of an electron acceptor.
Identifier: GO:0004753
Parent terms: is a oxidoreductase activity, acting on the CH-NH group of donors, NAD or NADP as acceptor
Child terms with annotated genes: saccharopine dehydrogenase (NAD+, L-lysine-forming) activity (1)
